Disease: Noonan syndrome 8
Species: Homo sapiens
Database: Rat Genome Database disease ontology annotations
Description: A Noonan syndrome that has material basis in caused by heterozygous mutation in the RIT1 gene on chromosome 1q22.
Identifier: DOID:0060586
Synonyms: NS8; RIT1-RELATED CONDITION
Parent terms: is a autosomal dominant disease; is a Noonan syndrome
Evidence codes: IAGP association of genotype and phenotype; ISS sequence or structural similarity

Genes annotated directly (1):
- RIT1 (Ras like without CAAX 1): IAGP from ClinVar; IAGP from OMIM; IAGP from ClinVar PMID:17576681; 8 more
